Organism: Mus musculus
Source: MSigDB 2026.2.Mm, Mammalian Phenotype Ontology

Members (14):
- Spi1 (Spi-1 proto-oncogene)
- Gata2 (GATA binding protein 2)
- Ppp1r15a (protein phosphatase 1, regulatory subunit 15A)
- Bpgm (2,3-bisphosphoglycerate mutase)
- Mir451a (microRNA 451a)
- E2f4 (E2F transcription factor 4)
- Mir144 (microRNA 144)
- Cbfa2t3 (CBFA2/RUNX1 translocation partner 3)
- Xpo7 (exportin 7)
- Kit (Kit proto-oncogene receptor tyrosine kinase)
- Dyrk3 (dual-specificity tyrosine phosphorylation regulated kinase 3)
- Abcb6 (ATP-binding cassette, sub-family B member 6)
- Slc48a1 (solute carrier family 48 (heme transporter), member 1)
- Mfsd2b (MFSD2 lysolipid transporter B, sphingolipid)

Gene list: MP_ABNORMAL_STRESS_ERYTHROPOIESIS
any anomaly in the process by which erythroid output is increased in response to anemic stress
Exact source: MP:0031276
